Craniofacial Anomalies and Anterior Segment Dysgenesis Syndrome
Homo sapiens, Rat Genome Database disease ontology annotations

Identifier: DOID:9000682
Synonyms: CAASDS
Parent terms: is a anterior segment dysgenesis; is a syndrome; is a Eye Abnormalities; is a Craniofacial Abnormalities
Evidence codes: IAGP association of genotype and phenotype

Genes annotated directly (1):
- VSX1 (visual system homeobox 1): IAGP from OMIM; IAGP from ClinVar PMID:11978762; IAGP from ClinVar PMID:15051220; 1 more
